regulation of platelet-derived growth factor receptor-beta signaling pathway
Mus musculus, Gene Ontology annotations

Any process that modulates the frequency, rate or extent of platelet-derived growth factor receptor-beta signaling pathway.

Identifier: GO:2000586
Synonyms: regulation of betaPDGF receptor signaling pathway; regulation of PDGF receptor-beta signaling pathway; regulation of PDGFR-beta signaling pathway; regulation of platelet-derived growth factor receptor-beta signalling pathway
Parent terms: is a regulation of platelet-derived growth factor receptor signaling pathway
Regulates: regulates platelet-derived growth factor receptor-beta signaling pathway
Child terms with annotated genes: negative regulation of platelet-derived growth factor receptor-beta signaling pathway (4); positive regulation of platelet-derived growth factor receptor-beta signaling pathway (3)
Aspect: biological process
Evidence codes: IMP mutant phenotype

Genes annotated directly (1):
- Lox (lysyl oxidase): acts upstream of or within, IMP PMID:21665949

Further genes annotated to more specific terms (7):
- Myocd (myocardin)
- Lrp1 (low density lipoprotein receptor-related protein 1)
- Src (src proto-oncogene, non-receptor tyrosine kinase)
- Hip1 (huntingtin interacting protein 1)
- Ptpn2 (protein tyrosine phosphatase, non-receptor type 2)
- Hip1r (huntingtin interacting protein 1 related)
- Glrx (glutaredoxin)
